Gene list: PC(16:0/18:1(9Z))
Species: Homo sapiens
Database: Harmonizome dataset HMDB Metabolites of Enzymes
Link: http://www.hmdb.ca/metabolites/HMDB07972
Set type: metabolite
Association: protein-metabolite associations by manual literature curation
Measurement: association by literature curation

Genes (77):
ABCB4 APOA5 ARFGAP1 ATP10A ATP10B ATP10D ATP11A ATP11B ATP11C ATP8A1 ATP8A2 ATP8B1 ATP8B2 ATP8B3 ATP8B4 ATP9A BDH1 CEPT1 CHKA CHPT1 CLC LCAT LPCAT1 LPCAT2 LPCAT3
LRAT LYPLA1 LYPLA2 MOGAT2 PCTP PCYT1A PCYT1B PEBP1 PEBP4 PEMT PITPNA PITPNB PITPNM1 PITPNM2 PITPNM3 PLA2G10 PLA2G12A PLA2G12B PLA2G15 PLA2G1B PLA2G2A PLA2G2C PLA2G2D PLA2G2E PLA2G2F
PLA2G3 PLA2G4A PLA2G4B PLA2G4C PLA2G4D PLA2G4E PLA2G4F PLA2G5 PLA2G6 PLB1 PLCD3 PLD1 PLD2 PLD3 PLD4 PLD6 PLSCR1 PLSCR2 PLSCR3 PLSCR4 PLSCR5 PLTP PNPLA6 PTDSS1 SCGB1A1
SGMS1 SGMS2
